L-aspartate dehydrogenase [NAD(P)+] activity
Pseudomonas aeruginosa PAO1, Gene Ontology annotations

Catalysis of the reaction: Catalysis of the reaction: L-aspartate + NAD(P)+ + H2O = oxaloacetate + NH4+ + NADPH + H+.

Identifier: GO:0033735
Parent terms: is a amino-acid dehydrogenase [NAD(P)+] activity
Aspect: molecular function
Evidence codes: IEA electronic annotation

Genes annotated directly (1):
- PA3505 (L-aspartate dehydrogenase): enables, IEA
